Set: interleukin-7-mediated signaling pathway
Species: Homo sapiens
Database: Harmonizome dataset GO Biological Process Annotations 2025
Description: A series of molecular signals initiated by the binding of interleukin-7 to a receptor on the surface of a cell, and ending with regulation of a downstream cellular process, e.g. transcription. (Gene Ontology, GO_0038111)
Link: http://amigo.geneontology.org/amigo/term/GO:0038111
Set type: biological process
Association: gene-biological process associations from curated gene annotations
Measurement: association by literature curation

Genes (8):
- STAT1 (signal transducer and activator of transcription 1)
- IL7 (interleukin 7)
- TSLP (thymic stromal lymphopoietin)
- IL7R (interleukin 7 receptor)
- IL2RG (interleukin 2 receptor subunit gamma)
- STAT5A (signal transducer and activator of transcription 5A)
- JAK3 (Janus kinase 3)
- JAK1 (Janus kinase 1)
